coil
Homo sapiens, Harmonizome dataset GeneRIF Biological Term Annotations

coilin. The protein encoded by this gene is an integral component of Cajal bodies (also called coiled bodies). Cajal bodies are nuclear suborganelles of varying number and composition that are involved in the post-transcriptional modification of small nuclear and small nucleolar RNAs. The N-terminus of the coilin protein directs its self-oligomerization while the C-terminus influences the number of nuclear bodies assembled per cell. Differential methylation and phosphorylation of coilin likely influences its localization among nuclear bodies and the composition and assembly of Cajal bodies. This gene has pseudogenes on chromosome 4 and chromosome 14. [provided by RefSeq, Jul 2008] (NCBI Entrez Gene Database, 8161)

Set type: biological term
Association: gene-biological term associations from literature-supported statements describing functions of genes
Measurement: association by literature curation

Genes (44):
AHNAK HEXIM1 STIM1 S100A3 PPP1R12B SOD1 FEZ1 S100A10 CHCHD7 BST2 LMNB1 ALB BCL2L1 PRKG1 STRN3 S100A4 VASP RHOA ANXA2 IAPP SNCA APP KCNQ4 ORAI1 IKBKG
BRMS1 CRK RND3 CCNT1 SCOC LRRFIP1 WRN YWHAZ PDCD6IP AGXT PPP2CA TMOD1 TPM1 CEP55 PPP1R12A CLU VIM HTT GUCY1B1
